Lichen disease
Homo sapiens, DisGeNET, all sources

UMLS: C0023643
Class: Disease or Syndrome

Score below 0.1, mostly text-mined (33):
- BCR (BCR activator of RhoGEF and GTPase)
- CAT (catalase)
- ACTB (actin beta)
- ARAF (A-Raf proto-oncogene, serine/threonine kinase)
- CALR (calreticulin)
- CD69 (CD69 molecule)
- MTOR (mechanistic target of rapamycin kinase)
- GSR (glutathione-disulfide reductase)
- IFNG (interferon gamma)
- IL2 (interleukin 2)
- LCN1 (lipocalin 1)
- SMAD2 (SMAD family member 2)
- SMAD4 (SMAD family member 4)
- SMAD7 (SMAD family member 7)
- MT-CO2 (mitochondrially encoded cytochrome c oxidase II)
- PON1 (paraoxonase 1)
- PTGS2 (prostaglandin-endoperoxide synthase 2)
- RAD51 (RAD51 recombinase)
- SMS (spermine synthase)
- SOD1 (superoxide dismutase 1)
- TRIM21 (tripartite motif containing 21)
- TBX4 (T-box transcription factor 4)
- SEPHS1 (selenophosphate synthetase 1)
- PDSS1 (decaprenyl diphosphate synthase subunit 1)
- HPGDS (hematopoietic prostaglandin D synthase)
- PACC1 (proton activated chloride channel 1)
- FBXW7 (F-box and WD repeat domain containing 7)
- XYLT2 (xylosyltransferase 2)
- MED25 (mediator complex subunit 25)
- SLCO6A1 (solute carrier organic anion transporter family member 6A1)
- APCDD1 (APC down-regulated 1)
- GSTK1 (glutathione S-transferase kappa 1)
- MTCO2P12 (MT-CO2 pseudogene 12)
